GO term: nuclear-transcribed mRNA catabolic process, no-go decay
Species: Homo sapiens
Database: Gene Ontology annotations
Description: The chemical reactions and pathways resulting in the breakdown of the transcript body of a nuclear-transcribed mRNA with stalls in translation elongation.
Identifier: GO:0070966
Synonyms: no-go decay; no-go mRNA decay; nuclear-transcribed mRNA breakdown, no-go decay; nuclear-transcribed mRNA catabolism, no-go decay; nuclear-transcribed mRNA degradation, no-go decay
Parent terms: is a nuclear-transcribed mRNA catabolic process
Aspect: biological process
Evidence codes: IBA biological aspect of ancestor; IDA direct assay; IEA electronic annotation; IMP mutant phenotype; ISS sequence or structural similarity

Genes annotated directly (6):
- CNOT6 (CCR4-NOT transcription complex subunit 6): involved in, IMP PMID:15314026
- CSDE1 (cold shock domain containing E1): involved in, IMP PMID:15314026
- HBS1L (HBS1 like translational GTPase): involved in, IDA PMID:23667253; IDA PMID:27863242
- PDE6C (phosphodiesterase 6C): involved in, IDA (part of visual perception) PMID:21127010
- PELO (pelota mRNA surveillance and ribosome rescue factor): involved in, IDA PMID:23667253; IDA PMID:27543824; IDA PMID:27863242; IEA; 1 more
- TESK1 (testis associated actin remodelling kinase 1): involved in, ISS; IEA
